microRNA set: LDHA
Species: Homo sapiens
Database: miEAA, miRTarBase mature

microRNAs (70):
- hsa-miR-5585-5p
- hsa-miR-1304-3p
- hsa-miR-210-3p
- hsa-miR-4524b-3p
- hsa-miR-548au-3p
- hsa-miR-4713-3p
- hsa-miR-638
- hsa-miR-33a-5p
- hsa-miR-324-5p
- hsa-miR-548ao-5p
- hsa-miR-374a-5p
- hsa-miR-6847-5p
- hsa-miR-6815-5p
- hsa-let-7c-5p
- hsa-miR-190a-3p
- hsa-miR-135a-5p
- hsa-miR-34a-5p
- hsa-miR-378a-3p
- hsa-miR-320c
- hsa-miR-4769-5p
- hsa-miR-383-5p
- hsa-miR-4654
- hsa-miR-8057
- hsa-miR-34a-3p
- hsa-miR-23a-3p
- hsa-miR-548ax
- hsa-miR-6865-5p
- hsa-miR-450b-3p
- hsa-miR-942-3p
- hsa-miR-190b-5p
- hsa-miR-3133
- hsa-miR-769-3p
- hsa-miR-449b-5p
- hsa-miR-4670-3p
- hsa-miR-3913-3p
- hsa-miR-4257
- hsa-miR-302a-5p
- hsa-miR-489-3p
- hsa-miR-6134
- hsa-miR-200b-3p
- hsa-miR-7150
- hsa-miR-331-3p
- hsa-miR-410-3p
- hsa-miR-24-3p
- hsa-miR-4305
- hsa-miR-34b-3p
- hsa-miR-4282
- hsa-miR-8080
- hsa-miR-4284
- hsa-miR-135b-5p
- hsa-miR-3119
- hsa-miR-449a
- hsa-miR-4276
- hsa-miR-190a-5p
- hsa-miR-935
- hsa-miR-573
- hsa-miR-1288-5p
- hsa-miR-675-5p
- hsa-miR-186-5p
- hsa-miR-4772-3p
- hsa-miR-505-5p
- hsa-miR-3616-5p
- hsa-miR-34c-5p
- hsa-miR-203a-3p
- hsa-miR-425-5p
- hsa-miR-577
- hsa-miR-5190
- hsa-miR-1252-5p
- hsa-miR-4466
- hsa-miR-6890-3p
